Organism: Saccharomyces cerevisiae S288C
Source: Gene Ontology annotations
Aspect: biological process
Evidence codes: IMP mutant phenotype

Genes annotated directly (9):
- GLC7 (type 1 serine/threonine-protein phosphatase catalytic subunit GLC7): involved in, IMP PMID:25730376
- ORM1 (sphingolipid homeostasis protein ORM1): involved in, IMP PMID:12093374
- REG1 (protein phosphatase regulator REG1): involved in, IMP PMID:25730376
- LHS1 (Hsp70 family chaperone LHS1): involved in, IMP PMID:8654361; IMP PMID:8887673
- ZIM17 (Zim17p): involved in, IMP PMID:15992824
- SCJ1 (Scj1p): involved in, IMP PMID:9817751
- SNF1 (AMP-activated serine/threonine-protein kinase catalytic subunit SNF1): involved in, IMP PMID:25730376
- ORM2 (sphingolipid homeostasis protein ORM2): involved in, IMP PMID:12093374
- KAR2 (Hsp70 family ATPase KAR2): involved in, IMP PMID:12808051

Further genes annotated to more specific terms (26):
- ULI1 (Uli1p)
- UBR1 (E3 ubiquitin-protein ligase UBR1)
- HRD3 (ubiquitin ligase complex subunit HRD3)
- SPT20 (Spt20p)
- HRD1 (E3 ubiquitin-protein ligase HRD1)
- YOS9 (Yos9p)
- VPS74 (Vps74p)
- OTU1 (ubiquitin-specific protease OTU1)
- UBR2 (putative ubiquitin-protein ligase UBR2)
- SLT2 (mitogen-activated serine/threonine-protein kinase SLT2)
- RAD6 (E2 ubiquitin-conjugating protein RAD6)
- BCK1 (mitogen-activated protein kinase kinase kinase BCK1)
- TRL1 (tRNA ligase)
- OPI1 (transcriptional regulator OPI1)
- IRE1 (bifunctional endoribonuclease/protein kinase IRE1)
- YSY6 (Ysy6p)
- HAC1 (transcription factor HAC1)
- DFM1 (Dfm1p)
- MID2 (Mid2p)
- DER1 (derlin)
- EDE1 (Ede1p)
- TCM62 (Tcm62p)
- ERO1 (ER oxidoreductin)
- HSP60 (chaperone ATPase HSP60)
- BXI1 (Bxi1p)
- YHI9 (Yhi9p)

GO term: response to unfolded protein
Any process that results in a change in state or activity of a cell or an organism (in terms of movement, secretion, enzyme production, gene expression, etc.) as a result of an unfolded protein stimulus.
Identifier: GO:0006986
Parent terms: is a response to topologically incorrect protein
Child terms with annotated genes: detection of unfolded protein (3); cellular response to unfolded protein (26)
